# S-nitrosoglutathione reductase (NADPH) activity

Organism: Xenopus tropicalis
Source: Gene Ontology annotations
Aspect: molecular function
Evidence codes: IEA electronic annotation

Catalysis of the reaction: H+ + NADPH + S-nitrosoglutathione = NADP+ + S-(hydroxysulfenamide)glutathione.

Genes annotated directly (1):
- akr1a1 (aldo-keto reductase family 1, member A1 (aldehyde reductase)): enables, IEA

Identifier: GO:0160163
Parent terms: is a oxidoreductase activity, acting on the CH-OH group of donors, NAD or NADP as acceptor
